Organism: Rattus norvegicus
Source: miEAA, GO Annotations indirect mature

microRNAs (26):
rno-miR-133a-5p, rno-miR-1-3p, rno-miR-125a-5p, rno-miR-350, rno-miR-338-3p, rno-miR-27a-5p, rno-miR-141-3p, rno-miR-433-3p, rno-let-7d-5p, rno-miR-27b-3p, rno-miR-208b-3p, rno-miR-206-3p, rno-miR-320-3p, rno-miR-21-5p, rno-miR-181d-3p, rno-miR-222-3p, rno-miR-378a-5p, rno-miR-34a-3p, rno-miR-29a-3p, rno-miR-664-3p, rno-miR-290, rno-miR-132-3p, rno-miR-190a-5p, rno-miR-17-5p, rno-miR-29b-3p,
rno-miR-20a-5p

microRNA set: response to mechanical stimulus (GO:0009612)
